Organism: Homo sapiens
Source: Harmonizome dataset GeneRIF Biological Term Annotations
Set type: biological term
Association: gene-biological term associations from literature-supported statements describing functions of genes
Measurement: association by literature curation

Genes (46):
- ITGAV (integrin subunit alpha V)
- CD24 (CD24 molecule)
- KLK5 (kallikrein related peptidase 5)
- BCL2 (BCL2 apoptosis regulator)
- CST3 (cystatin C)
- MMP9 (matrix metallopeptidase 9)
- CXCL8 (C-X-C motif chemokine ligand 8)
- LCN2 (lipocalin 2)
- DPP4 (dipeptidyl peptidase 4)
- TNF (tumor necrosis factor)
- VEGFA (vascular endothelial growth factor A)
- KCNK5 (potassium two pore domain channel subfamily K member 5)
- MUC16 (mucin 16, cell surface associated)
- VTN (vitronectin)
- RB1 (RB transcriptional corepressor 1)
- HSD3B1 (hydroxy-delta-5-steroid dehydrogenase, 3 beta- and steroid delta-isomerase 1)
- TGFB1 (transforming growth factor beta 1)
- TNFSF10 (TNF superfamily member 10)
- MIF (macrophage migration inhibitory factor)
- MCL1 (MCL1 apoptosis regulator, BCL2 family member)
- ITGB5 (integrin subunit beta 5)
- TLR2 (toll like receptor 2)
- CDKN2A (cyclin dependent kinase inhibitor 2A)
- IL6 (interleukin 6)
- BAX (BCL2 associated X, apoptosis regulator)
- HSD3B2 (hydroxy-delta-5-steroid dehydrogenase, 3 beta- and steroid delta-isomerase 2)
- FN1 (fibronectin 1)
- AQP1 (aquaporin 1 (Colton blood group))
- PTGDS (prostaglandin D2 synthase)
- TP53 (tumor protein p53)
- STAT3 (signal transducer and activator of transcription 3)
- SERPINB5 (serpin family B member 5)
- AKT1 (AKT serine/threonine kinase 1)
- ICAM1 (intercellular adhesion molecule 1)
- PTGS2 (prostaglandin-endoperoxide synthase 2)
- NPPB (natriuretic peptide B)
- KLK6 (kallikrein related peptidase 6)
- USP36 (ubiquitin specific peptidase 36)
- LDHA (lactate dehydrogenase A)
- ADA (adenosine deaminase)
- CXCL12 (C-X-C motif chemokine ligand 12)
- LIF (LIF interleukin 6 family cytokine)
- CHGA (chromogranin A)
- MMP2 (matrix metallopeptidase 2)
- IL1RN (interleukin 1 receptor antagonist)
- PTK2 (protein tyrosine kinase 2)

Set: ascites
Accumulation of serous fluid in the spaces between tissues and organs in the cavity of the abdomen. (BRENDA Tissue and Enzyme Source Ontology, BTO_0000091)
